PMC7670929-mmc4.xlsx-Sheet1-AR Signaling AR
Homo sapiens, Enrichr library Rummagene transcription factors

Study: PMC7670929
Set type: gene sets mined from supplementary tables of open-access papers
Resource: https://rummagene.com/

Genes (39):
- ZMIZ1 (zinc finger MIZ-type containing 1)
- HDAC1 (histone deacetylase 1)
- IGF1 (insulin like growth factor 1)
- SCGB2A1 (secretoglobin family 2A member 1)
- SIRT1 (sirtuin 1)
- KDM3A (lysine demethylase 3A)
- RNF6 (ring finger protein 6)
- DNAJA1 (DnaJ heat shock protein family (Hsp40) member A1)
- PARK7 (Parkinsonism associated deglycase)
- NCOR1 (nuclear receptor corepressor 1)
- FOXH1 (forkhead box H1)
- SFRP1 (secreted frizzled related protein 1)
- NKX3-1 (NK3 homeobox 1)
- RWDD1 (RWD domain containing 1)
- ARRB2 (arrestin beta 2)
- FKBP4 (FKBP prolyl isomerase 4)
- AR (androgen receptor)
- DAB2 (DAB adaptor protein 2)
- ARID1A (AT-rich interaction domain 1A)
- RNF14 (ring finger protein 14)
- KDM5D (lysine demethylase 5D)
- PIAS2 (protein inhibitor of activated STAT 2)
- TCF21 (transcription factor 21)
- SMARCA4 (SWI/SNF related BAF chromatin remodeling complex subunit ATPase 4)
- NODAL (nodal growth differentiation factor)
- ESR2 (estrogen receptor 2)
- TRIM68 (tripartite motif containing 68)
- EP300 (EP300 lysine acetyltransferase)
- PHB1 (prohibitin 1)
- SCGB2A2 (secretoglobin family 2A member 2)
- HEYL (hes related family bHLH transcription factor with YRPW motif like)
- DDX17 (DEAD-box helicase 17)
- SAFB2 (scaffold attachment factor B2)
- ZBTB7A (zinc finger and BTB domain containing 7A)
- UBE3A (ubiquitin protein ligase E3A)
- DAXX (death domain associated protein)
- DDX5 (DEAD-box helicase 5)
- RHOA (ras homolog family member A)
- NCOR2 (nuclear receptor corepressor 2)
